microRNA set: maintenance of protein location in nucleus (GO:0051457)
Species: Rattus norvegicus
Database: miEAA, GO Annotations indirect mature

microRNAs (4):
- rno-miR-214-3p
- rno-miR-195-5p
- rno-miR-15b-5p
- rno-miR-16-5p
